Organism: Homo sapiens
Source: Probes & Drugs

Targets (6):
- ALDH1A1 (aldehyde dehydrogenase 1 family member A1): biochemical pActivity 4.5
- HPGD (15-hydroxyprostaglandin dehydrogenase): biochemical pActivity 4.5
- KDM4E (lysine demethylase 4E): biochemical pActivity 4.4
- LEF: biochemical pActivity 5.1
- MAPK1 (mitogen-activated protein kinase 1): biochemical pActivity 4.7
- RORC (RAR related orphan receptor C): biochemical pActivity 4.75

Compound: PD229542
